# myoblast migration involved in skeletal muscle regeneration

Organism: Canis lupus familiaris
Source: Gene Ontology annotations
Aspect: biological process
Evidence codes: IBA biological aspect of ancestor; IEA electronic annotation; ISS sequence or structural similarity

The process in which a myoblast migrates along an entire fiber to the site of injury. A myoblast is a mononucleate cell type that, by fusion with other myoblasts, gives rise to the myotubes that eventually develop into skeletal muscle fibers.

Genes annotated directly (4):
- A0A8I3Q4R3: involved in, IBA; IEA
- AKIRIN1 (akirin 1): involved in, IBA; IEA
- ANXA1 (annexin A1): involved in, IEA
- MSTN (myostatin): involved in, ISS; IEA

Identifier: GO:0014839
Parent terms: is a myoblast migration; part of skeletal muscle tissue regeneration
